GO term: regulation of CAMKK-AMPK signaling cascade
Species: Canis lupus familiaris
Database: Gene Ontology annotations
Description: Any process that modulates the frequency, rate or extent of CAMKK-AMPK signaling cascade.
Identifier: GO:1905289
Parent terms: is a regulation of calcium-mediated signaling
Regulates: regulates CAMKK-AMPK signaling cascade
Child terms with annotated genes: positive regulation of CAMKK-AMPK signaling cascade (1)
Aspect: biological process
Evidence codes: IBA biological aspect of ancestor; IEA electronic annotation

Genes annotated directly (2):
- HTT (huntingtin): involved in, IBA; IEA
- LRRK2 (leucine rich repeat kinase 2): involved in, IEA
